Organism: Homo sapiens
Source: miEAA, miRWalk GO mature

microRNAs (122):
- hsa-let-7a-5p
- hsa-let-7b
- hsa-let-7b-5p
- hsa-let-7f-5p
- hsa-miR-1-3p
- hsa-miR-103a-3p
- hsa-miR-106a-5p
- hsa-miR-106b-5p
- hsa-miR-107
- hsa-miR-10b-5p
- hsa-miR-122-5p
- hsa-miR-1229-3p
- hsa-miR-124-3p
- hsa-miR-125a-5p
- hsa-miR-125b-5p
- hsa-miR-1260b
- hsa-miR-129-5p
- hsa-miR-1303
- hsa-miR-132-3p
- hsa-miR-137-3p
- hsa-miR-138-5p
- hsa-miR-145-5p
- hsa-miR-146a-5p
- hsa-miR-146b-5p
- hsa-miR-151a-3p
- hsa-miR-155-5p
- hsa-miR-15a-5p
- hsa-miR-15b-5p
- hsa-miR-16-1-3p
- hsa-miR-16-5p
- hsa-miR-17-5p
- hsa-miR-182-5p
- hsa-miR-183-5p
- hsa-miR-185-5p
- hsa-miR-191-5p
- hsa-miR-192-5p
- hsa-miR-193b-3p
- hsa-miR-195-5p
- hsa-miR-196a-5p
- hsa-miR-19a-3p
- hsa-miR-19b-1-5p
- hsa-miR-19b-3p
- hsa-miR-203a-3p
- hsa-miR-206
- hsa-miR-208a-3p
- hsa-miR-208b-3p
- hsa-miR-20a-5p
- hsa-miR-20b-5p
- hsa-miR-21-5p
- hsa-miR-215-5p
- hsa-miR-218-5p
- hsa-miR-22-3p
- hsa-miR-23b-3p
- hsa-miR-24-3p
- hsa-miR-25-3p
- hsa-miR-26a-5p
- hsa-miR-26b-5p
- hsa-miR-27b-3p
- hsa-miR-28-5p
- hsa-miR-296-5p
- hsa-miR-298
- hsa-miR-299-5p
- hsa-miR-29a-3p
- hsa-miR-29b-3p
- hsa-miR-29c-3p
- hsa-miR-301a-3p
- hsa-miR-302a-3p
- hsa-miR-302b-3p
- hsa-miR-302c-3p
- hsa-miR-302d-3p
- hsa-miR-30a-3p
- hsa-miR-320a-3p
- hsa-miR-324-3p
- hsa-miR-324-5p
- hsa-miR-335-5p
- hsa-miR-338-3p
- hsa-miR-342-3p
- hsa-miR-342-5p
- hsa-miR-345-5p
- hsa-miR-34a-5p
- hsa-miR-34b-3p
- hsa-miR-34b-5p
- hsa-miR-34c-5p
- hsa-miR-361-5p
- hsa-miR-363-3p
- hsa-miR-365a-3p
- hsa-miR-372-3p
- hsa-miR-374b-5p
- hsa-miR-376a-3p
- hsa-miR-378a-3p
- hsa-miR-423-3p
- hsa-miR-423-5p
- hsa-miR-424-5p
- hsa-miR-425-5p
- hsa-miR-449a
- hsa-miR-449b-5p
- hsa-miR-503-5p
- hsa-miR-505-5p
- hsa-miR-515-3p
- hsa-miR-519a-3p
- hsa-miR-519b-3p
- hsa-miR-519c-3p
- hsa-miR-519d-3p
- hsa-miR-519e-3p
- hsa-miR-520a-3p
- hsa-miR-520b-3p
- hsa-miR-520h
- hsa-miR-572
- hsa-miR-615-3p
- hsa-miR-639
- hsa-miR-654-3p
- hsa-miR-657
- hsa-miR-766-3p
- hsa-miR-877-3p
- hsa-miR-877-5p
- hsa-miR-885-5p
- hsa-miR-9-5p
- hsa-miR-92a-3p
- hsa-miR-93-5p
- hsa-miR-942-5p
- hsa-miR-96-5p
- hsa-miR-98-5p

microRNA set: GO0000307 cyclin dependent protein kinase holoenzyme complex
